# negative regulation of corticotropin secretion

Organism: Macaca mulatta
Source: Gene Ontology annotations
Aspect: biological process
Evidence codes: IBA biological aspect of ancestor; IEA electronic annotation

Any process that stops, prevents, or reduces the frequency, rate or extent of the regulated release of corticotropic hormone from a cell.

Genes annotated directly (1):
- CRHBP (corticotropin releasing hormone binding protein): involved in, IBA; IEA

Identifier: GO:0051460
Synonyms: down regulation of adrenocorticotropin secretion; down-regulation of adrenocorticotropin secretion; downregulation of adrenocorticotropin secretion; negative regulation of ACTH secretion; negative regulation of adrenocorticotropic hormone secretion; negative regulation of adrenocorticotropin secretion
Parent terms: is a negative regulation of multicellular organismal process; is a regulation of corticotropin secretion; is a negative regulation of peptide hormone secretion
Regulates: negatively regulates corticotropin secretion
